neurodevelopmental disorder with short stature, prominent forehead, and feeding difficulties
Homo sapiens, Rat Genome Database disease ontology annotations

An diphthamide deficiency syndrome characterized by distinct craniofacial features, multisystem dysfunction, profound neurodevelopmental delays, and neonatal death that has material basis in homozygous or compound heterozygous mutation in the DPH5 gene on chromosome 1p21.2.

Identifier: DOID:0070479
Synonyms: DPH5-RELATED DIPHTHAMIDE-DEFICIENCY SYNDROME; NEDSFF
Parent terms: is a diphthamide deficiency syndrome; is a Neurodevelopmental Disorders
Evidence codes: IAGP association of genotype and phenotype

Genes annotated directly (1):
- DPH5 (diphthamide biosynthesis 5): IAGP from OMIM; IAGP from ClinVar PMID:25741868; IAGP from ClinVar PMID:35482014
